Organism: Homo sapiens
Source: ChEA3 tissue library, circulatory
Content: genes co-expressed with the factor in samples of this tissue

Co-expressed genes (300):
BAZ2B, ZBTB44, KANSL1L, SHPRH, ZNF445, INO80D, KMT2C, EFCAB13, USF3, TAOK1, KIAA0825, ZFP14, UBN2, ATAD2B, AGO3, ZNF292, MED13, ZNF638, ASH1L, BRWD1, CCDC30, ZNF791, TRAPPC3L, CYB5R4, GPATCH2L,
MKLN1, RP11-453N18.1, GALR1, ZNF37A, ZNF347, LRIG2, PGBD2, POU2F1, MYO9A, ZNF264, SOS2, OLA1P3, ZNF529, ODF2L, SMAD2, CCDC125, CTD-2554C21.2, N4BP2L2, RP11-646I6.3, ZNF280D, ELF2, MBD5, ZNF283, PTAR1, ZNF808,
MTO1, PHIP, ZNF708, SPATA6L, TRIM33, LNPEP, ZNF506, ZNF670-ZNF695, TET2, CDKL5, TEX9, GADL1, ZNF562, AKR1B15, HMBOX1, HELZ, DICER1, NUFIP2, TIGD1, EYS, ZNF546, ZNF154, ZNF141, STK33, POU5F2,
CHD9, HELB, ZMYM2, NXNL2, CCDC171, SFT2D2, SCAF11, HAPSTR1, ZNF471, ERVW-1, PCDHA4, KLRD1, XRN1, VPS13B, C12orf76, TMC2, ZNF233, IGFL4, DDHD1, UNC80, CPLANE1, FGF13, SMG1, USP37, ZNF37BP,
RPAP2, GLB1L3, FAM135A, MTRFR, ZNF431, ZFYVE16, CEP350, PRDM5, EFCAB5, SLC60A2, ZNF780B, C4BPB, SERPINA10, POLK, REV3L, ATXN7, CAPS2, LPP, CNTLN, FER, SREK1, DGKH, USP34, AC024560.3, CRLF3,
ZNF224, ZBTB37, ZNF440, ACSM2A, VPS13C, LRCH3, AL023806.1, NIPBL, BLOC1S6, B4GALNT2, GOLGA2P5, AKAP9, MON2, RBAK, TET1, FBXL4, CTDSPL2, BMS1P1, AC008072.1, KLF8, HIPK3, CCDC122, PHC3, PTBP2, ZNF680,
ZBTB25, LHFPL5, TBL1XR1, POLR1HASP, SNX13, EPPIN, NOPCHAP1, KIAA2012, DELEC1, ABCA5, RDH16, ZC3H11A, RP11-33B1.1, AP3B2, TTC34, NBEAL1, RBM12B, RP11-9J18.1, TUT4, RASEF, SMAD4, CYB5R5, NFAT5, PIKFYVE, ZNF780A,
STK3, VCPIP1, PARGP1, CFLAR, LCOR, RAPGEF6, CLK4, DMTF1, CCDC144BP, CFL1P1, PPIP5K2, ATP10B, ZNF776, PTEN, BRWD3, OPHN1, PCCA, ZNF91, PCNX1, NPAP1, CFAP69, ZNF480, RP11-1023L17.1, INTS6, STARD9,
RP11-504P24.3, PDE6A, DNAJB14, KDM7A, PPM1A, LYST, SPEF2, XRCC2, KCNJ13, SLC35A3, TPH2, ZNF254, AP002962.1, RP11-455G16.1, CYP46A1, FAM47E, ASB4, ERBIN, ANKLE1, PDS5B, SMG1P3, S100PBP, RP11-153M7.3, RFX3, ZNF788P,
APOL4, POC1B, ARID1B, NHLRC2, RP11-484L7.2, GPR155, ZNF33A, CASD1, SMG1P1, OTULIN, ARHGEF6, LRRTM2, ANKRD20A19P, WHAMMP2, CTD-2311M21.2, CLASP2, DYNAP, MAGI2, CRYBG3, ZDHHC15, ZNF765, UTS2B, LINC02898, ASPA, USP15,
PFN1P2, CLN5, C4orf36, PUS7L, HTN1, B3GAT1, TBC1D32, VNN3P, ADH4, ZNF814, RP11-124L9.2, TEX35, HECTD2, NPAT, CCDC148, DYRK1A, CREB1, ATRX, RP11-203I2.2, PDXDC2P, JAK2, ZSCAN30, TASOR, RP11-308D16.2, NEDD4,
TDRD3, RNPC3, ADAM32, USP45, FOXN3, ZDHHC17, N4BP2, NR2C2, SSBP2, ATF7IP, WHAMMP3, SZT2, ABO, ACSBG1, MYSM1, CD302, DPY19L2P2, CCDC144A, ZNF615, PTPN4, BLTP1, GABPB2, CEP85L, NSD3, KPNA5

Transcription factor: ARID2 (AT-rich interaction domain 2)
